Compounds and their targets, DrugCentral
Organism: Drosophila melanogaster

acetazolamide: Carbonic anhydrase 1; GH09688p (CAH1; pKi 6.97; enzyme)
acetazolamide: Carbonic anhydrase 2, isoform A; LD26647p (CAH2; pKi 7.11; enzyme)
ditiocarb: Carbonic anhydrase 1; GH09688p (CAH1; pKi 5.63; enzyme)
ditiocarb: Carbonic anhydrase 2, isoform A; LD26647p (CAH2; pKi 6.18; enzyme)
methylatropine: Muscarinic acetylcholine receptor DM1 (mAChR-A; pKi 8.62; gpcr)
nicotine: Acetylcholine receptor subunit beta-like 2 (nAChRbeta2; pKi 5.57; ion channel)
pilocarpine: Muscarinic acetylcholine receptor DM1 (mAChR-A; pKi 5.55; gpcr)
pirenzepine: Muscarinic acetylcholine receptor DM1 (mAChR-A; pKi 6.41; gpcr)
scopolamine: Muscarinic acetylcholine receptor DM1 (mAChR-A; pKi 9.15; gpcr)
sorivudine: Deoxynucleoside kinase (dnk; pIC50 4.55; kinase)
